Transcription factor: ZNF18 (zinc finger protein 18)
Species: Homo sapiens
Database: ChEA3 tissue library, lung
Content: genes co-expressed with the factor in samples of this tissue

Co-expressed genes (300):
RPL23AP62 ASTE1 RGPD3 JMJD6 RPUSD4 HAUS6P3 MTND2P8 CLEC20A UTS2 RP4-717M23.2 CDC42P5 TOMM22P5 AC006026.1 AC083760.1 RP11-321E2.7 RP11-218E15.1 RP11-421N10.1 RP5-1033K19.2 RP11-285A15.1 DPRXP7 KRTAP19-11P ZNF736P8Y USP9YP35 BRK1P2 RP11-346K17.3
RPS28P1 AC132479.4 RPL37P21 CASP1P1 MTCO1P43 RP11-332E19.1 POLR3KP1 RPL30P9 RP13-577H12.3 CRYGGP MTND2P7 AIMP1P1 RP11-511B23.4 TGIF2LY NDUFB2P1 RP11-58H15.3 RP11-528A4.3 RP3-425C14.7 OR10Q2P OR4A44P RP11-136I13.2 RP4-800G7.3 RP11-485B17.10 MTATP6P14 DPPA5P2
VCF1 KRTAP19-8 RP5-1108M17.5 RP11-684B20.1 CIAO2AP1 FAM90A16 TCEA1P1 AC079150.2 TBC1D3P4 TAAR4P OR8S21P HNRNPA3P13 AC062016.1 RP11-807E13.3 SSX9P UBE2WP1 OR5AN1 RP11-707M1.7 SFPQP1 RBMY1A3P RP11-144M17.1 CCNG2P1 CDRT15P10 AC073415.2 PRR32
DEFB121 OR8H3 OR5D3 RANP7 PCMTD1P1 RFPL4AP7 H1-8 RP1-180M12.1 RP11-46D6.4 CTC-451A6.5 RP11-15D14.1 RP11-323C15.1 NACAP5 RAF1P1 OR6Y1 CEACAMP4 MTND4P3 RP11-467J12.3 RP3-508D13.1 OR5AC2 RPL30P3 PGAM1P1 CDY3P RP1-92C4.1 RP11-452D2.1
CTD-2183H9.7 OR5D18 KRTAP10-11 RP11-119H12.1 LYPLA2P3 RP11-113D19.9 WHRN CCNJP1 NIPA2P5 AC009237.5 OR2H4P AC008264.4 FAM90A23 RP11-578F21.2 ENO1P3 OR4C4P CTC-436K13.4 COPS9 RP11-281O15.2 RP11-294C11.10 RPL23AP38 RP11-126D17.1 RP11-231I13.2 RP11-74D3.2 TUBB8P5
RP11-747I9.1 GOT1L1 RPS7P6 OR5J2 USP9YP14 AC011515.2 OR1F12P RP11-504E21.1 LINC01556 CTC-394G3.2 OR7C1 AC019129.1 CTC-523E23.10 OR10A5 KRTAP4-3 RP11-119H12.4 RBMY2TP RP11-347H15.1 RPS17P15 ZNF705CP RP4-700A9.1 COPS8P3 RP11-383G6.4 RP11-561N12.8 RP3-378P9.2
OR7E145P TRIM53CP IFNA21 OR4A21P OR8B12 TRBV19 PRAMEF11 HMGB1P30 MED15P5 AC093166.2 USPL1 RP11-14K2.1 KRTAP10-10 RP1-95L4.2 KATNBL1P1 MRGPRX3 IMMP1LP1 OR7E33P RP11-209D20.2 RP11-386B1.1 RPL3P11 CTC-320C6.1 RP11-592H6.3 CTD-2015B23.2 AC012314.19
MAP1LC3B2 UBE2D3P1 AMZ2 IGLON5 RP13-619I2.2 OR7E106P ADIPOR1P1 USP9YP13 OR51F1 OR8F1P RP13-313G19.2 MYF6 RP11-349G13.3 NKAIN3 OXNAD1 SERPINA13P TMEM167AP1 RP11-986E7.2 RP11-41L14.1 SIGLEC20P MGAT2P1 VDAC2P1 HMGN2P41 PRELID3BP6 MTCYBP3
ATP5MC1P7 VSX2 RP11-403I13.10 CYP2D6 OR13C6P RPL7P28 AC074338.4 CTD-2516K3.3 RP11-698E18.1 IL19 COPS4 RP11-502M1.1 RPS20P10 KRT8P41 RP3-468K18.6 PGCKA1 NDUFAB1 MS4A6E CKLF RPS26P28 RGPD8 RP11-157L10.1 PRAMEF2 TRGJP1 RPL19P14
RAC1P2 USP17L13 RGPD4 ACTG1P13 RP1-303A1.1 RP11-46I1.2 RP11-1072N2.2 HSPD1P15 AC016908.1 RP4-591B8.2 RP11-758H6.1 RP1-197J16.2 RPS20P21 KB-1205A7.1 AC069213.4 RP11-203F10.1 PHB1P18 RPL5P2 COX14 RPS5P3 RP11-572P18.2 AC093826.1 TNFSF4 OR1E1 MTND2P13
RP11-458F8.1 AL645728.1 MARK2P6 AC002366.3 HSFY3P GALNTL5 RP11-301G19.2 RP11-114H24.2 ART2BP C1orf56 HNRNPA1L3 RPL7AP31 SNX25P1 TP53AIP1 AC005786.3 IGHV3OR16-13 MMD2 BTF3P10 VCPKMT BEND3P2 SLC2A13P1 CYP4F27P PUS3 CTD-2336O2.2 CRNKL1
PDHA1P1 ZNF587P1 RP11-129B9.2 NDUFB11 CTC-512J14.7 MTCO3P38 GHC-1077H7.2 KRT8P40 USP9YP2 AC133141.1 RP11-432F4.2 PPY2P TBPL2 RP11-46D6.5 THAP12P2 TMEM234 RPSAP12 OR4F17 BTF3P13 CTD-2561J22.1 RAD1P1 RP11-38O14.5 NR3C1 NDUFB5P1 ABC12-47964100C23.1
